VDR 24787735 ChIP-Seq THP-1 Human
Homo sapiens, Enrichr library ChEA 2022

Study: PMID:24787735
Set type: target genes near binding peaks of a transcription factor in ChIP experiments
Resource: https://maayanlab.cloud/chea3/

Genes (663):
ABCA1, ABCB4, ABCD2, ACO1, ACSL1, ACTL7B, ACTL9, ACTN4, ACTR3, ACVR1B, ADAM19, ADAM28, ADAMDEC1, ADAT2, ADCY8, ADPGK, ADPRHL1, AFF1, AGPAT1, AGPAT4, AGTPBP1, AIG1, AK3, AKR1B1, ALDH8A1,
ALDOA, ALK, ALLC, ANKDD1A, ANKRD10, AP1S3, APBB1IP, APOB, ARHGAP1, ARHGAP18, ARHGAP25, ARHGEF2, ARID1B, ARID4A, ARL5C, ARMC2, ARTN, ASAP2, ASCC1, ASF1B, ATP10A, ATP6V1G3, AZIN1, B3GALT2, B3GNT2,
BAG3, BARX1, BASP1, BCKDHB, BCL11A, BCL2, BCL2L10, BCL2L11, BCL2L14, BCL6, BHLHE40, BLMH, BNC2, BRPF3, BTG1, C7, CA2, CA5A, CAMK2D, CAMP, CAP1, CARD11, CCDC30, CCDC83, CCDC93,
CCL22, CCL3, CCNL1, CCR1, CD14, CD1D, CD248, CD2AP, CD38, CD82, CD93, CDC42EP3, CDC5L, CDH9, CDKL2, CDKN1A, CEBPB, CEBPD, CHD2, CHD7, CHML, CHRNA2, CHRNB3, CHRNB4, CHST1,
CHST3, CHSY1, CITED4, CLCN7, CLIC1, CLMN, CLVS1, CMC1, CMIP, CMKLR1, CNST, CNTNAP5, COL11A2, COL13A1, COL16A1, COL23A1, COL9A2, COPS8, COQ2, CORO2B, CORO7, CPEB2, CPEB4, CRADD, CRISPLD2,
CRTAM, CRYGS, CRYZL1, CSF2, CST3, CTSB, CTSD, CUL2, CUX1, CXCR4, CYB5A, CYP19A1, CYP26B1, CYTH4, DAP, DBNL, DCTD, DEGS1, DHRS9, DIAPH3, DLEU7, DMRT2, DMXL2, DNAJC5B, DNMT3A,
DPF3, DRAM1, DRC10, DRC8, DSCAML1, DTNBP1, DUSP10, DYSF, EBF3, EFNA5, EGF, EGLN1, EHMT1, ELF4, ELL, EMCN, ENC1, ENSA, EPHA5, EPHB1, ETS1, ETV6, EVL, EXOSC7, EXT1,
EXTL3, FAM120AOS, FAM20C, FAM53B, FAR2, FBP1, FBXW11, FFAR2, FGD3, FGGY, FKBP5, FLNB, FLRT2, FMOD, FOXA2, FOXK1, FOXN3, FOXO3, FOXP2, FOXP4, FSCB, FSTL5, FTL, FTMT, FTO,
GALM, GALNT2, GALNT5, GAS7, GET4, GFI1, GINS2, GJA1, GJB6, GLI3, GM2A, GNA14, GNRH1, GOLPH3, GPATCH2, GPBP1, GPN1, GPR18, GPR6, GPR65, GPT2, GRHL2, GRK5, GSTK1, GSX1,
GTF3A, GUCA2A, HAUS3, HDAC4, HIC2, HIVEP1, HIVEP3, HLX, HMGCS1, HNRNPU, HOMER3, HOOK1, HSD17B2, HSPB3, HTN3, HTR2A, HTT, HYDIN, IER5, IFI27, IFNGR1, IGF2R, IGFBP3, IGFBP7, IKZF1,
IL23R, IL6, ILF2, INHBA, INSIG1, INSR, IREB2, IRF2BP2, IRF5, IRS1, IRS2, IRX3, ITGA6, ITGAM, ITGB1BP1, ITPR1, KBTBD12, KCNF1, KCNIP1, KCNJ1, KCNK2, KCNQ3, KCNQ5, KCNV2, KCTD19,
KCTD3, KDM4A, KDM5B, KIAA0040, KISS1, KLF9, KRT35, L3MBTL3, LAMB3, LAMC2, LDHD, LGMN, LGSN, LHFPL1, LILRB4, LIMD1, LMO2, LMO3, LNX1, LONRF1, LPGAT1, LPP, LRCH4, LRFN5, LRIG1,
LRP12, LRRC20, LRRC3B, LRRC61, LRRC8A, LRRC8C, LRRTM1, LRTOMT, LSM3, LTA4H, LTC4S, LY6E, LYPD1, LYST, LYZL2, LZTS1, MACC1, MAF, MAP3K1, MAPK1, MAPK13, MARCKS, MARK1, MAT2A, MAX,
MBL2, MBP, MC4R, MCPH1, MCTP2, MED30, MED4, METTL13, MFSD2A, MICAL2, MPND, MREG, MRPL33, MRPL36, MRPS23, MSL2, MSL3, MSMB, MSRB3, MSTN, MTF1, MTHFD2, MTMR7, MTSS1, MYH9,
MYO1D, MYO1G, MYO9B, NASP, NCAM2, NCF2, NCK2, NCOR2, NDRG1, NEFH, NEGR1, NEK6, NFE2, NFIA, NFKBIA, NFKBIB, NGF, NHSL1, NID1, NIN, NINJ1, NKD1, NLGN4X, NMUR1, NPFFR1,
NPVF, NR3C1, NRIP1, NRN1, NT5DC3, NTM, NUDT3, NUFIP2, NXT1, OAT, OAZ1, OBSCN, OPRK1, OR11G2, OR2AT4, OR4S1, OR52W1, OSGIN2, OSR1, OSR2, OTOF, OTOL1, P2RX7, P4HA3, P4HB,
PABPC1, PACRG, PAN2, PAX3, PCSK1, PDCD1LG2, PDCD6IP, PDE4DIP, PDGFC, PDZD7, PFDN1, PGBD5, PHACTR3, PHF10, PIAS1, PITPNC1, PITRM1, PKD2, PKDCC, PKHD1, PLA2G2C, PLAU, PLB1, PLEK, PLEKHA3,
PLEKHO1, PLXNA2, PLXNB2, PNKD, PNPLA1, POC5, POLR1D, POLR3B, POU4F2, POU5F1B, PPARGC1B, PPP1R3B, PPP2R3A, PPT1, PRDM1, PRDM6, PREX1, PRICKLE1, PRKACG, PRKAG2, PRKCH, PRKCQ, PRMT7, PRPS1L1, PRPS2,
PSAP, PSMA6, PSPC1, PTAFR, PTBP2, PTGER3, PTGER4, PTK2B, PTPRJ, PTPRK, PURG, PXMP4, PYGL, QPCT, RAB20, RAB24, RAB3D, RAPGEF2, RAPGEF3, RASEF, RBM15, RBMS1, RBMS3, RCAN2, RCSD1,
REEP1, RELL1, RELT, RET, RETN, RFPL2, RFX3, RGS20, RHOH, RHOU, RIN2, RIOK2, RNASE12, RND3, RNF139, RNF24, RNF38, ROBO2, ROPN1B, ROS1, RPL10A, RPRD2, RPUSD4, RRAGC, RUSC2,
SALL3, SAT1, SATB2, SCARB1, SCTR, SEC22B, SEC61B, SEL1L3, SEMA4B, SEMA4D, SEMA6B, SERINC2, SETDB1, SEZ6, SFMBT2, SFT2D1, SH2D4A, SHH, SHOX2, SIGLEC12, SIPA1L2, SIRPA, SKA2, SLC10A2, SLC13A1,
SLC1A3, SLC22A23, SLC25A13, SLC25A36, SLC2A1, SLC36A2, SLC37A2, SLC38A2, SLC38A6, SLC39A10, SLC6A19, SLC6A6, SLC7A10, SLC9A3, SLCO5A1, SLITRK6, SMAP2, SMPD3, SNAPC5, SNRK, SNTB1, SP100, SPAG6, SPATS2L, SPG7,
SPOCK1, SPSB1, SPSB4, SRGN, SSH1, SSPN, ST3GAL1, ST3GAL3, STARD4, STRA6, STRN4, STX6, SV2C, SYNGAP1, SYT2, TAF1B, TARBP1, TBC1D14, TBC1D5, TBL1XR1, TBP, TBX15, TBX20, TBXAS1, TCF7L2,
TDRD6, TDRKH, TERT, TEX264, TFRC, TLE4, TMCC1, TMEM100, TMEM123, TMEM126B, TMEM171, TMEM176A, TMEM181, TMEM215, TMEM37, TMEM65, TNFAIP3, TNFRSF14, TNFSF8, TNR, TNS3, TOP1, TOP2B, TOX, TPD52L3,
TPM4, TPX2, TRERF1, TRIB1, TRIM35, TTC14, TTC39A, TUSC1, TWIST2, TXNIP, TXNRD1, TYRP1, UACA, UBASH3B, UGCG, ULK4, UMPS, UQCRB, USE1, USP10, USP2, UST, UTRN, VAMP5, VCAM1,
VLDLR, VOPP1, VPS37B, VSTM1, WDR81, WHAMM, WSB1, WT1, WWC2, XKR3, XRCC1, XYLT1, YWHAQ, ZBBX, ZBTB7A, ZCCHC24, ZEB2, ZFAT, ZMIZ1, ZNF107, ZNF217, ZNF225, ZNF280B, ZNF366, ZNF438,
ZNF487, ZNF496, ZNF516, ZNF521, ZNF556, ZNF608, ZNF648, ZNF703, ZNF706, ZNF77, ZNF780A, ZSWIM6, ZYG11A
